# MBNL1 K562

Organism: Homo sapiens
Source: ENCODE eCLIP, as collected in the RBP Gene Set Collection v1.0
Content: genes whose RNA carries reproducible eCLIP peaks of the protein in the named cell line

Bound RNAs (596):
PNRC1, LINC01667, ZNF451, XPO6, SMYD3, CNOT4, APOBEC3C, TMEM109, ANO10, INTS11, LMNA, ZCCHC3, METAP1, IGF2BP1, RBM10, BICD2, MAEA, RN7SKP175, TIMM23B, CLCN7, SUSD6, POLR2A, POTEE, CAMK2G, LAPTM5,
DAGLB, RNU6-98P, ERCC1, MTND6P4, PRP4K, VEGFA, TRIP10, ARFGAP1, STXBP5, MBD5, TCF3, GABRG3, GYPE, KDM6A, WDTC1, ANAPC2, COTL1, BRD9, ELOVL6, XK, SUMO3, TOMM20, SCARB1, GAB3, LINC03009,
SCLT1, IMMP2L, KDM5A, QSER1, NSUN5P2, ARL2, SKI, PEAK1, GPHN, AP2S1, GRK6, MIR3667HG, TPM1, MXD1, ATP9B, SRPK1, MCM7, RPL18, COPS7B, RBM14, SAPCD1, RNF208, RAC1, ANXA2, RN7SKP193,
GTPBP4, ZFPM2, HNRNPU, LINC01089, PID1, GLG1, TCF25, RAB4A-AS1, PCGF5, GNAS, LINC00115, XPO4, LINC00958, ST3GAL3, ALG13, MIER2, RAB10, CALM3, FBRSL1, UBE2G2, E2F7, PRRC2C, MAPK8IP3, TMEM107, PSAP,
MDN1, WDR4, TRPM4, WDR27, PRKCB, MTSS2, DOT1L, MGC4859, PLCG2, PCBD2, ABO, MAP4, APOOL, CIT, PSMA1, WDR83OS, FLNA, ARID3A, CREB3L1, PABIR2, BMP1, GPD2, TRAM2, HERC2P3, MTATP8P1,
RBM14-RBM4, RHOF, POFUT2, CRACR2A, SMG7, SLCO5A1, MAGED1, IST1, MUC20-OT1, MROH1, ATXN7L2, PPP2R5C, OBSL1, LINC01013, TYK2, ENO2, TIMM23B-AGAP6, AP2B1, RBM41, SYCP2L, CMSS1, CTBP2, BHLHE40, LAS1L, DENND4A,
VCF1, PNISR, MBOAT7, AKT2, UCKL1, CPNE7, HPCAL1, AHNAK, SCHLAP1, AP3M1, TEX261, GNB1L, BET1L, ARID1A, ZNF598, PRMT5, LINC00534, USP32, ZNF276, MBNL1, TPRG1L, COMT, MYADM, MTMR12, ZMYM2,
KCTD9, CCDC26, LINC01389, NUP214, SRCAP, STXBP1, ANK3, GALNT10, RPS6KA3, SNRNP70, SNRNP27, CARD18, WDR82, PPP1R12C, LAMA5, RN7SKP224, UBAC2, EIF3A, NDUFB7, U2AF2, NMNAT1, MAPRE3, RN7SKP9, CTNNA3, BRD4,
THUMPD2, PPM1L, SORCS2, ZEB2, FOXD2-AS1, DHFR, ZNF83, HFM1, NSUN4, SLC25A21, RN7SKP176, MIRLET7A1HG, PRKRIP1, PHRF1, PRC1, NUP210, TLN1, MRPS25, VKORC1, PRR15-DT, TPP1, ATF7IP2, SPRY4, FBRS, PRKAR2B,
NHSL3, RN7SKP130, GAK, AAMDC, ACTR5, MAT2A, SNHG3, B3GALT1-AS1, DAZAP1, PTK2B, SIRT7, MED15, R3HDM1, INO80, ERCC6L2, KLHL42, CDKN1C, TCF12, H4C8, RN7SKP80, PSMD6, IDH3G, CDK10, RNF138, RN7SKP291,
ATG9A, PHF2P2, TBC1D20, NFATC2IP, RN7SKP93, ZFHX3-AS1, RNU7-1, MATN1-AS1, ICAM5, LRRC61, WDR37, YIF1B, MAP1A, SMARCC1, EIPR1, AGO1, RNA5-8SP2, MARK2, CHP1, TIAL1, XIST, RNA5-8SP6, NDUFA10, GTPBP3, SEC14L1,
USP13, AGAP3, PABPC1, OAZ1, MNMIP1, GABRE, CDC42EP1, SMPD4P1, RN7SKP71, RN7SKP160, TPTE2P2, EHBP1, LINC00910, GALNT12, RNVU1-14, NKTR, XPOT, TK1, RRAGA, PPFIA4, SCMH1, KIF2A, PPIL2, TANGO2, UBBP4,
FOXL2, NPM1, PPP1R11, LTBP3, DNAH14, BCORL1, NRBP1, GPI, KMT2D, SINHCAF, AFG3L2, DVL1, CDK6, PHF19, NBAS, VAT1, ABHD14B, HP1BP3, ABCA13, RN7SKP79, FAAP20, RBM4, STX3, LINC01311, IMPDH1,
ALG9-IT1, BCL6, U2SURP, LENG8, GLI4, DGKD, CELSR2, SEMA4C, CENPE, CANX, STRN3, POM121C, SNORD25, CBFA2T3, CTCF, TBCD, RAPGEF6, MTOR, MKLN1, DMPK, PDE3A, HDAC10, PYDC2-AS1, TMEM94, PRPS1,
USP53, EIF4H, MYO9A, PABPC1P10, AHDC1, CMTM4, RNU1-138P, DNM1, PACS1, ATXN7L3-AS1, ANKRD46, PFKP, CTXN1, CASP8, EIF4G1, SPRYD3, CHML, ZFYVE28, ST3GAL2, PARP12, EPIC1, ZBED1, KCNQ1OT1, TRAF6, COL8A1,
RAB3GAP1, RN7SKP65, CEP72, AGAP1, ITFG1, CABIN1, PIGY, RNU2-4P, MNT, AKAP6, ANKRD10, DCK, CRPPA-AS1, RN7SKP191, KPNA6, DYNC1LI2, NAA38, MAP3K4, LINC02476, ATAD3B, CTBP1, LINC00470, JPX, SSBP1, SF3A2,
DCAKD, RN7SKP173, DVL3, LINC01766, XPO5, ZMIZ1, SNAI3-AS1, QPRT, CEP85, RN7SKP255, DMTN, WBP2, EMC1-AS1, ERBIN, PHPT1, B4GAT1-DT, MHENCR, FAM120B, ZNF280D, LINC01411, MAFG, USP10, ASPNAT, LSM2, CCDC136,
NDRG2, LINC02604, KEL, ALG9, WAC, SLC22A4, STK38, MIR142HG, MCUR1, FKBP1A, CCDC138, GNA12, PKP4, DGCR8, FNDC3B, VEGFB, KLHDC10, CHLSN, CHST11, CCND3, SNHG32, MACC1, MON2, RBM33, DTL,
MEIS2, MTND5P11, NLRP1, PDCD6, FANCD2, ARFRP1, ATXN1L, HSPA1B, LINC01606, GOLGA8A, ATG7, TMEM91, RN7SKP91, RC3H1, ZDHHC11, PFN1, DCAF1, CASP2, GCNT1, PROSER2-AS1, ATP7B, CTTN, MIR497HG, COQ8A, ATP5IF1,
ZFPM1, IRF2BP1, MIIP, SPPL2B, GSE1, ZNF385B, RN7SKP297, PKD1, CCNL2, SMURF1, TUBGCP3, PLEKHB2, LAPTM4B, RCC1, KLHDC4, NADSYN1, RN7SKP119, FGFR3, TMEM240, SNHG1, TNKS, CPED1, PDCD6-AHRR, PDLIM7, RN7SKP189,
PLBD2, WIPF3, COPZ1, RYR2, OGT, GABBR1, HOXB9, ENTREP3, MSH5-SAPCD1, CYB561A3, SLC33A2, TBL1X, NFATC3, USP34, ZDHHC8, DDX3X, HOXB8, LINC02506, PCBP4, CAPN15, RN7SKP269, ANKRD30BL, ATXN2L, GYPB, LINC01399,
CAPG, CNOT9, PLEC, POLR3E, DOCK9, MYPOP, ARMC8, ZMYND8, PYURF, NISCH, DNAJC4, ARL2-SNX15, CELF1, SCD, RN7SKP186, ACTR2, SOS1, C12orf57, TMEM158, RTL10, SYMPK, RANBP1, RP1L1, PCBP2, MED22,
GLO1, B2M, STXBP2, SSBP3, APRG1, RRP7BP, NRG3, SNORD118, USP11, RN7SKP230, MAPK8, KMT2C, PCGF3-AS1, RFC1, NFIC, DNM2, TARS2, DHRSX, AJM1, OTUB1, NEAT1, ADD2, RN7SKP203, SLC19A1, UBFD1,
GOLGA8B, PICALM, MLXIP, TAB2, BTG2, MCM5, ZC3H14, RTL8A, CHD6, COA1, ZNF767P, RHOG, DLGAP4, PAFAH1B3, GALNT11, OPN3, HOXB7, RNU6-32P, NUDCD3, TRIM14, EYA3
